peptide histaminyltransferase activity
Canis lupus familiaris, Gene Ontology annotations

Catalysis of the reaction: histamine + L-glutaminyl-[protein] = 5-histaminyl-L-glutamyl-[protein].

Identifier: GO:0120299
Parent terms: is a acyltransferase activity, transferring groups other than amino-acyl groups
Aspect: molecular function
Evidence codes: IEA electronic annotation

Genes annotated directly (1):
- TGM2 (transglutaminase 2): enables, IEA
